nonpapillary renal cell carcinoma
Drosophila melanogaster, Alliance of Genome Resources disease annotations

A hereditary renal cell carcinoma that has material basis in a loss of 3p13-pter sequences.

Identifier: DOID:0050387
Parent terms: is a hereditary renal cell carcinoma
Evidence codes: IEA electronic annotation

Associated genes (1):
- BHD (Birt-Hogg-Dube): implicated via orthology, IEA based on Flcn (Mmu)
